RNA polymerase I assembly
Canis lupus familiaris, Gene Ontology annotations

The aggregation, arrangement and bonding together of a set of components to form the eukaryotic RNA polymerase I complex.

Identifier: GO:1990113
Synonyms: DNA-directed RNA polymerase I complex assembly; RNA Polymerase I complex assembly
Parent terms: is a protein-containing complex assembly
Aspect: biological process
Evidence codes: IBA biological aspect of ancestor; IEA electronic annotation

Genes annotated directly (4):
- A0A8I3N5C3: involved in, IBA; IEA
- A0A8I3NSF5: involved in, IBA
- A0A8I3RTE4: involved in, IBA; IEA
- PFDN5 (prefoldin subunit 5): involved in, IBA; IEA
